# GOBP_FATTY_ACID_DERIVATIVE_CATABOLIC_PROCESS

Organism: Homo sapiens
Source: MSigDB 2026.2.Hs, GO biological process

fatty acid derivative catabolic process

Members (21):
- ABHD16A (abhydrolase domain containing 16A, phospholipase)
- ACAT1 (acetyl-CoA acetyltransferase 1)
- ACOT7 (acyl-CoA thioesterase 7)
- ADHFE1 (alcohol dehydrogenase iron containing 1)
- CYP4A11 (cytochrome P450 family 4 subfamily A member 11)
- CYP4F12 (cytochrome P450 family 4 subfamily F member 12)
- CYP4F2 (cytochrome P450 family 4 subfamily F member 2)
- CYP4F3 (cytochrome P450 family 4 subfamily F member 3)
- DPEP1 (dipeptidase 1)
- DPEP2 (dipeptidase 2)
- DPEP3 (dipeptidase 3)
- FITM2 (fat storage inducing transmembrane protein 2)
- HPGD (15-hydroxyprostaglandin dehydrogenase)
- LYPLA2 (lysophospholipase 2)
- MMUT (methylmalonyl-CoA mutase)
- NUDT19 (nudix hydrolase 19)
- NUDT7 (nudix hydrolase 7)
- NUDT8 (nudix hydrolase 8)
- OXCT1 (3-oxoacid CoA-transferase 1)
- OXCT2 (3-oxoacid CoA-transferase 2)
- PTGR1 (prostaglandin reductase 1)

Exact source: GO:1901569
